# Medication allopurinol 20003 1140875408

Organism: Homo sapiens
Source: Enrichr library UK Biobank GWAS v1
Set type: genes mapped to variants associated with a trait
Resource: https://www.ukbiobank.ac.uk/tag/gwas/

Genes (19):
INHBC RNASEH2C GCKR SLC16A9 SLC2A9 SIPA1 IDH2 MLXIP ABCG2 ZNRF3 SLC17A1 CHN2 SLC22A12 ADH1B CLNK CD160 ARID1A TRIM46 ZNF518B
